Organism: Mus musculus
Source: MouseCyc, ConsensusPathDB

Genes (4):
- Nadsyn1 (NAD synthetase 1)
- Nmnat1 (nicotinamide nucleotide adenylyltransferase 1)
- Nmnat2 (nicotinamide nucleotide adenylyltransferase 2)
- Qprt (quinolinate phosphoribosyltransferase)

Pathway: NAD biosynthesis from 2-amino-3-carboxymuconate semialdehyde
